Gene set: multivalent
Species: Homo sapiens
Database: Harmonizome dataset GeneRIF Biological Term Annotations
Set type: biological term
Association: gene-biological term associations from literature-supported statements describing functions of genes
Measurement: association by literature curation

Genes (25):
DEFA5 PTPN21 RBSN C4BPA TFRC SFTPD CDH23 KSR1 STAM UIMC1 KRT14 TIMP3 LTF UBC KRT5 CD44 FERMT3 ITGAL PTK2 USH1C KCNA2 UHRF1 GRB2 TF YWHAZ
